# LINC02726

Organism: Homo sapiens
Source: Enrichr library lncHUB lncRNA Co-Expression
Set type: genes whose expression correlates most with the named gene across public RNA-seq samples
Resource: https://amp.pharm.mssm.edu/lnchub/

Genes (100):
CENPN ACACA POTEB3 ZNF761 USP9Y ERGIC1 ENTPD5 ARFGEF3 CHRM1 NKX3-1 LMAN1L TMPRSS2 DHRS7 STEAP1 MON1B FAAH SLC45A3 KLK4 TESK2 GABRG3 RNF41 ANO7 PAK1IP1 TBL1Y PDLIM5
ADPRM TBPL1 POTEM CAMKK2 POTEG ABCC4 MIOS HOXB13 YIPF1 ALDH1A3 NCAPD3 NEDD4L ZNF350 H2AJ GREB1 POTEB2 BEND4 PGM3 CANT1 FOLH1 SORD MIA3 RAB3B ACP3 PLPP1
POTEB SLC2A12 PMEPA1 GLO1 PNPLA7 ZNF613 CREB3L4 OR51E2 FOXA1 POTEH PRAC2 PABPC1L2B GOLM1 PDE11A KLK3 STEAP2 BHLHA15 CUX2 TRPM4 ARHGAP6 RDH11 OR52I1 PPP3CA TRPM8 CPNE4
MCCC2 SH3RF1 CHRNA2 TXNDC16 TRIM36 SLC30A4 TRPV6 TMEFF2 TSPAN1 SPDEF CDYL2 NWD1 FBXO25 SYT7 NAAA PLPP6 RCAN3 TRIM68 DMXL1 LRRC9 ZNF615 RLN1 ATP2C1 ARG2 RWDD2A
